GeneRIF Biological Term Annotations
Organism: Homo sapiens
Source: Harmonizome
Statements describing functions of genes distilled from biomedical publications

DDAH2, ENPP2, ENPP6, GPR4, HIVEP3 (lpc)
CACNA1H, CYP2C8, CYP2C9, KCNH2, MTOR, VKORC1 (amiodarone; A member of the class of 1-benzofurans that is 1-benzofuran substituted by a butyl group at position 2 and a 4-[2-(diethylamino)ethoxy]-3,5-diiodobenzoyl group at position 3. It is a cardiovascular drug used for the treatment of cardiac dysrhythmias. (Chemical Entities of Biological Interest Ontology, CHEBI_2663))
FPR2, FPR3, NOX1 (mmk1)
ACTN3, EPO (pequi)
NDE1, ZNF365 (su48)
BAG6, MAK (t1080)
MITF, S100A6 (neurothekeoma)
ABCC9, CA9, KCNJ8, MYC (mca)
GHRL, SNRPN, SNURF (prader)
CYP11B2, NPPA, NR3C2 (corticosterone; A 21-hydroxy steroid that is consists of pregn-4-ene substituted by hydroxy groups at positions 11 and 21 and oxo groups at positions 3 and 20. Corticosterone is a 21-carbon steroid hormone of the corticosteroid type produced in the cortex of the adrenal glands. (Chemical Entities of Biological Interest Ontology, CHEBI_16827))
LRIG1, MET (sait301)
NAIP, NLRC4, TLR5 (flagellated)
FBN1, LMNA, PIK3R1, PYCR1, SPRTN (progeroid)
PAX8, PLAUR, SSB, TRIM21 (cardiocyte)
HSP90AA1, PPP5C (ppp5)
FABP1, PPARA (t94a)
ADH1B, ALDH2, SFXN4 (macrocytic)
KISS1, KRT7, MIR203A (p0000)
EGFR, ERBB2 (sish)
APLN, APLNR (phe255)
EWSR1, IL6 (myoepithelioma; A sweat gland neoplasm that is composed_of outgrowths of myoepithelial cells from a sweat gland. (Human Disease Ontology, DOID_2661))
CTNNB1, PAK1, RAC1 (s675)
MIR219A1, MUC4 (mir21913p)
EPO, EPOR (peginesatide)
KCNE1, NOS3, SCN5A (s38g)
BCHE, BDNF (crack)
IFNG, LGALS3, STAT1 (pouches)
CSNK2A1, MIR337, RAP1A (mir3373p)
GSTA2, GSTA3 (a22)
F2, F5, MTHFR, SERPINE1 (livedoid)
